Set: TGM2
Species: Homo sapiens
Database: Harmonizome dataset Pathway Commons Protein-Protein Interactions
Description: transglutaminase 2. Transglutaminases are enzymes that catalyze the crosslinking of proteins by epsilon-gamma glutamyl lysine isopeptide bonds. While the primary structure of transglutaminases is not conserved, they all have the same amino acid sequence at their active sites and their activity is calcium-dependent. The protein encoded by this gene acts as a monomer, is induced by retinoic acid, and appears to be involved in apoptosis. Finally, the encoded protein is the autoantigen implicated in celiac disease. Two transcript variants encoding different isoforms have been found for this gene. [provided by RefSeq, Jul 2008] (NCBI Entrez Gene Database, 7052)
Link: http://www.ncbi.nlm.nih.gov/gene/7052
Set type: interacting protein
Association: protein-protein associations from low-throughput or high-throughput protein-protein interaction data
Measurement: association by data aggregation

Genes (509):
A2M, AARS1, ABCA1, ABCF1, ACACA, ACADVL, ACLY, ACOT13, ACTB, ACTBL2, ACTG1, ACTG2, ACTN4, ACTR3, ADAR, AFDN, AHNAK, AIMP2, AKAP13, AKR1C1, ALB, ALDH1B1, ALDOA, ALYREF, ANKRD28,
ANP32B, ANXA1, ANXA2, AP2A1, AP2A2, AP2B1, AP2M1, APC2, APOBEC3C, APP, ARF6, ARHGEF1, ARL2, ARPC3, ARPC4, ATF4, ATP5F1A, ATP5F1B, ATP5F1C, ATP6V1B2, BAG2, BAG6, BMP2K, BNIP3, BROX,
BZW2, C1QBP, C3, CACYBP, CALM1, CAND1, CAP1, CAPZA1, CAPZA2, CAPZB, CASP3, CBX3, CCT2, CCT4, CCT5, CCT6A, CDH1, CELF2, CERT1, CFL1, CKAP5, CKB, CLIC2, CLIC5, CLNS1A,
CLTB, CLTC, CNDP2, CNN2, CNOT1, COL18A1, COMT, COPB1, COPE, CORO1B, CORO1C, CPNE1, CPSF6, CPSF7, CSE1L, CSNK2A1, CSNK2A2, CSNK2B, CTNNA1, CTNNB1, DAB2, DDB1, DDX1, DDX18, DDX47,
DDX6, DHX15, DHX30, DIAPH1, DIMT1, DLD, DNAJB1, ECHS1, ECPAS, EEF1B2, EEF2, EFTUD2, EIF2S3, EIF3B, EIF3F, EIF3K, EIF4A1, EIF4H, EIF5, EIF5A, EIF5B, ELAVL1, EMG1, ENO1, EPB41,
EPN1, EPS15, ERLIN2, ESYT1, ESYT2, FARSB, FAU, FBXO6, FDFT1, FEN1, FERMT3, FLNA, FLNB, FLOT1, FLOT2, FN1, FNTA, FSCN1, FUS, G6PD, GALE, GAR1, GART, GCGR, GDI2,
GLRX3, GLUD1, GMPS, GNAI3, GRN, GSTK1, GSTO1, GSTP1, GTPBP4, H1-5, H2AC1, H2AZ2, H2BC11, H2BC12L, H2BC21, H2BC7, H3-4, H3C2, HADHA, HDAC1, HMGA1, HMGB1, HMGB2, HNRNPDL, HNRNPF,
HNRNPH2, HNRNPK, HNRNPUL1, HP, HSP90AA1, HSPA1B, HSPA5, HSPA8, HSPA9, HSPD1, HSPG2, HTT, IDI1, IGF2BP3, IGF2R, IGHA1, ILF3, ILK, IMPDH2, IPO4, IPO5, IQGAP1, ITGA1, ITGA2B, ITGA3,
ITGA4, ITGA5, ITGAV, ITGB1, ITGB3, KANK2, KARS1, KIDINS220, KPNA2, KPNA3, KPNA4, KPNB1, KRT1, KRT10, KRT18, KRT19, KRT2, KRT31, KRT5, KRT8, KRT9, LASP1, LCP1, LDHA, LDHB,
LGALS1, LMNA, LRBA, LRRC59, LSM12, LTBP1, MACF1, MAP3K12, MAP4, MAPRE1, MCM2, MCM3, MCM5, MCM6, MDH2, MDN1, MPP1, MRPL13, MRPS23, MRPS28, MRPS34, MRPS6, MRTO4, MSN, MYH10,
MYH9, MYL12B, MYL4, MYL6, NAA15, NACA, NAPA, NAPG, NARS1, NAT10, NCBP1, NDUFA2, NDUFA5, NDUFA9, NDUFS3, NDUFV2, NECAP2, NEDD8, NFKBIA, NHERF1, NHP2, NIPSNAP1, NIPSNAP2, NME1, NOP58,
NPEPPS, NPM1, NUCLEOLIN, NUP155, NUP205, NUP210, OLA1, PA2G4, PAFAH1B2, PAICS, PAK1, PAK2, PCNA, PCOLCE, PDAP1, PDCD10, PDCD5, PDHB, PDIA6, PDLIM5, PELP1, PFKL, PFKP, PGAM5, PGD,
PGK1, PHB1, PHGDH, PI4KA, PIAS4, PICALM, PIPOX, PKM, PLCB2, PLCD1, POLR1C, POLR2C, POLR2E, PPHLN1, PPID, PPP1CA, PPP2CA, PPP2R1A, PPP4R3B, PRDX3, PRDX6, PRKACA, PRKCB, PRMT1, PRMT5,
PRPF19, PRPF4, PRPS2, PSMA2, PSMA5, PSMA6, PSMB1, PSMB2, PSMB3, PSMB5, PSMC6, PSMD11, PSMD13, PSMD4, PSMG1, PSMG2, PTGES3, PUF60, PXN, QARS, QKI, RAB10, RAB11B, RAB35, RAB5C,
RAB7A, RAC1, RAE1, RALY, RAP1B, RAP2B, RB1, RBBP4, RBM12, RCC1, RCC2, RELA, RHOA, RNH1, RPA1, RPA2, RPL10A, RPL12, RPL13A, RPL14, RPL15, RPL21, RPL23A, RPL24, RPL27A,
RPL28, RPL29, RPL31, RPL35, RPL36, RPL4, RPL5, RPL6, RPL7, RPL8, RPLP2, RPN1, RPS10, RPS15, RPS16, RPS23, RPS24, RPS25, RPS26, RPS6KA3, RPS7, RPSA, RSU1, RTCB, RTRAF,
RUVBL2, S100A7, SAR1A, SCRIB, SEC22B, SEC23A, SEC23B, SEC24C, SEC61B, SEPTIN2, SEPTIN9, SERPINF2, SERTAD1, SET, SF1, SF3A3, SF3B1, SIPA1, SIPA1L2, SLC25A1, SLC3A2, SLC7A9, SMAD2, SMAD3, SMAP2,
SMCHD1, SNAP23, SND1, SNRNP70, SNRPA, SNRPB, SNRPD3, SNRPE, SNU13, SPARC, SPTBN1, SQSTM1, SRC, SRI, SRP14, SRSF1, SRSF3, SRSF9, SSB, SSBP1, ST13, STIP1, STOM, STON2, STX4,
STXBP3, SUB1, SUMO1, SUMO2, SUPT5H, SYNCRIP, TAB2, TARS1, TFAM, TFRC, THBS1, TK1, TKT, TLN1, TMEM176A, TMSB4X, TPM3, TPR, TRAP1, TRIM28, TTC9C, TTLL12, TUBB, TUBB4B, TUBB6,
TXNDC5, U2AF1, UBA52, UBC, UBE2L3, UBE2M, UBE2N, UBE2V1, UBFD1, USP15, USP39, VAPA, VASP, VCL, VHL, VPS26A, VPS28, VPS35, XPO1, XRCC5, XRCC6, YBX1, YES1, YTHDF2, YWHAB,
YWHAE, YWHAG, YWHAH, YWHAQ, YWHAZ, ZFYVE19, ZNF512B, ZW10, ZYX
